Organism: Bos taurus
Source: Gene Ontology annotations
Aspect: biological process
Evidence codes: IBA biological aspect of ancestor; IEA electronic annotation; ISS sequence or structural similarity

Genes annotated directly (17):
- SNRPF (small nuclear ribonucleoprotein polypeptide F): involved in, ISS
- SNRPG (small nuclear ribonucleoprotein polypeptide G): involved in, ISS
- LOC112442676 (small nuclear ribonucleoprotein E-like): involved in, IBA; IEA
- GEMIN4 (gem nuclear organelle associated protein 4): involved in, IEA; IBA
- DDX20 (DEAD-box helicase 20): involved in, IBA; IEA
- PRMT7 (protein arginine methyltransferase 7): involved in, ISS; IEA
- SNRPD2 (small nuclear ribonucleoprotein D2 polypeptide): involved in, ISS; IBA; IEA
- GEMIN5 (gem nuclear organelle associated protein 5): involved in, IBA; IEA
- TSSC4 (tumor suppressing subtransferable candidate 4): involved in, ISS; IEA
- SNRPB (small nuclear ribonucleoprotein polypeptides B and B1): involved in, IEA; ISS
- GEMIN8 (gem nuclear organelle associated protein 8): involved in, IEA; ISS; IBA
- SNRPD1 (small nuclear ribonucleoprotein D1 polypeptide): involved in, IEA; IBA; ISS
- COIL (coilin): involved in, IBA
- STRAP (serine/threonine kinase receptor associated protein): involved in, ISS; IBA; IEA
- PRP4K (pre-mRNA processing factor kinase PRP4K): involved in, ISS
- PRMT5 (protein arginine methyltransferase 5): involved in, IEA; ISS
- LSM4 (LSM4 homolog, U6 small nuclear RNA and mRNA degradation associated): involved in, IBA

Genes annotated directly: involved in, IEA (8):
A0A3Q1M0D1, A0ABI0NQ32, LOC107132556, F1ME11, SNRPC, CLNS1A, GEMIN2, SNRPD3

Genes annotated directly: involved in, ISS; IBA (4):
SMN2 GEMIN6 SNRPE GEMIN7

Further genes annotated to more specific terms (17):
Bos taurus (cattle) U4 spliceosomal RNA (ENSBTAG00000043625.2), Bos taurus (cattle) U4 spliceosomal RNA (ENSBTAG00000043625.3), Bos taurus (cattle) U4 spliceosomal RNA (ENSBTAG00000044452.3), Bos taurus (cattle) U4 spliceosomal RNA (ENSBTAG00000044452.4), Bos taurus (cattle) U4 spliceosomal RNA (ENSBTAG00000044700.2), Bos taurus (cattle) U4 spliceosomal RNA (ENSBTAG00000044700.3), LOC112442112, LOC112442478, LOC112444378, LOC112447595, LOC112448176, LOC112448641, PRPF19, PRPF3, PRPF31, PRPF6, USP4

GO term: spliceosomal snRNP assembly
The aggregation, arrangement and bonding together of one or more snRNA and multiple protein components to form a ribonucleoprotein complex that is involved in formation of the spliceosome.
Identifier: GO:0000387
Parent terms: is a protein-RNA complex assembly; part of mRNA splicing, via spliceosome
Child terms with annotated genes: spliceosomal tri-snRNP complex assembly (19)
